Organism: Homo sapiens
Source: Probes & Drugs

Targets (5):
- CHRM1 (cholinergic receptor muscarinic 1): biochemical pActivity 7.7
- CYP3A4 (cytochrome P450 family 3 subfamily A member 4): biochemical pActivity 4.5
- GSK3A (glycogen synthase kinase 3 alpha): inhibitor
- GSK3B (glycogen synthase kinase 3 beta): biochemical pActivity 5.18
- TSHR (thyroid stimulating hormone receptor): biochemical pActivity 4.5

Compound: Lithium Chloride
